Set: iron-sulfur cluster assembly (GO:0016226)
Species: Drosophila melanogaster
Database: FlyEnrichr library GO Biological Process 2018
Set type: genes annotated to a Gene Ontology biological process

Genes (16):
- ABCB7 (ATP binding cassette subfamily B member 7)
- MagR (Magnetic receptor)
- Nubp2 (NUBP iron-sulfur cluster assembly factor 2)
- bcn92 (bcn92)
- Hsc20 (Heat shock protein cognate 20)
- CG17683 (uncharacterized protein)
- CG13623 (uncharacterized protein)
- IscU (Iron-sulfur cluster assembly enzyme)
- fh (frataxin)
- Nubpl (NUBP iron-sulfur cluster assembly factor, mitochondrial)
- Ciao1 (Ciao1)
- Nubp1 (NUBP iron-sulfur cluster assembly factor 1)
- galla-2 (galla-2)
- CG32500 (uncharacterized protein)
- CIAPIN1 (Cytokine induced apoptosis inhibitor 1)
- CG8043 (uncharacterized protein)
